Gene set: LINC01715
Species: Homo sapiens
Database: Enrichr library lncHUB lncRNA Co-Expression
Set type: genes whose expression correlates most with the named gene across public RNA-seq samples
Resource: https://amp.pharm.mssm.edu/lnchub/

Genes (100):
ABHD1, ACYP2, ALKBH2, ANKRD13C-DT, ARIH2OS, B3GAT3, BAD, BOLA1, C11orf68, C16orf86, C16orf95, C1orf122, C1orf216, C1orf50, C2orf76, CCDC107, CDKL3, CDPF1, CFL2, CINP, COPRS, COPZ2, CUEDC2, CUTC, CZIB,
DCTN3, DCXR, DGCR6L, DNAJC8, EIF2B3, ELAC1, ELP6, ERI3, FAM229B, FIS1, FMC1, GPATCH3, GTF2H5, HINT2, HIRIP3, HPF1, HSCB, HTRA2, IFI27L1, LAMTOR4, LSM10, MARCHF2, MCRIP1, MDP1, MECR,
MICOS13, MON1A, MRPL24, MRPS11, MSRB2, NDUFAF2, NDUFAF8, NUDCD2, NUDT2, NUDT6, PARK7, PEX12, PEX39, PIN1, PLPP7, PMVK, POLR2F, POLR2G, POLR3GL, PRADC1, RABEPK, RNASEH2C, SAT2, SH3BGR, SHISA4,
SMIM11, SMIM11B, SNAPIN, ST3GAL3, STKLD1, STX8, SURF1, SWI5, TMEM126A, TMEM203, TMEM218, TMEM222, TMEM240, TMEM42, TSR3, UBE2D4, UCK1, UQCR11, UROD, USE1, VCF2, YBEY, ZCCHC17, ZMAT5, ZNHIT1
